Organism: Homo sapiens
Source: Harmonizome dataset Phosphosite Textmining Biological Term Annotations
Set type: biological term
Association: protein-biological term associations by occurrence of biological term in abstracts of publications describing phosphosite on protein
Measurement: association by text-mining

Genes (68):
HSPB6, SPHK1, CDKN1B, MYLK, PRKCZ, PPP1R1A, NFATC4, MYL9, STK11, ATP1A1, MTOR, PDHA1, FXYD1, EIF2B5, KCNJ8, SRC, PTK2, ANXA2, FOXO1, NOS3, SP1, RHOA, G6PD, ELK1, PPP1R12A,
MAPK8, F3, PXN, PLN, MAPT, CAMK2A, HMGCR, CDK2, STAT1, CCDC80, PRKAA1, RPS6, RPS6KB1, PRKAA2, RPS6KA1, MARCKS, BCAR1, MAPK3, ACACA, MYL12B, NR3C1, KCNK2, RELA, MAPK1, STAT3,
MAPK14, PPP2CA, NTRK1, PRKCA, ABCC9, SMAD3, GSK3B, SLC9A1, AKT1, MFN2, FHOD1, PPP1R14A, VASP, GSK3A, KCNK3, ESR1, CTTN, CALD1

Set: artery
Any of the tubular branching muscular- and elastic-walled vessels that carry blood from the heart through the body. (BRENDA Tissue and Enzyme Source Ontology, BTO_0000573)
